# ETV3L (ETS variant transcription factor 3 like)

Organism: Homo sapiens
Source: ChEA3 tissue library, liver
Content: genes co-expressed with the factor in samples of this tissue

Co-expressed genes (300):
COMP, PRELP, GLDN, GJA10, AEBP1, SUCNR1, ITGBL1, THBS2, KRTAP29-1, SFRP4, NAV3, HS3ST6, IGFBP5, PI15, PTGDS, CHI3L2, ISLR, TIMP1, IL24, FBXO32, CCN4, FMNL3, PRRX1, NOTCH3, GLIS3,
RP11-108K3.5, SULF1, OLAH, MARK4, GFPT2, MROH9, HTRA3, CLMP, INHBA, XYLT1, TGFBI, CPM, MMP3, TTC4P1, PPP1R14C, CHI3L1, GAS1, TNS1, STAC2, SLAMF8, LEP, ITGA5, KLF7, P4HA3, CTD-2575K13.6,
AOC2, CEMIP, FAM133CP, HILPDA, RFX8, PPP1R18, KRTAP21-2, TGFB1, BHLHE41, MYBPH, COL6A2, COL10A1, ERMN, BCL6, FNDC1, ANGPTL4, ADTRP, LY6H, DNAH10, ADAM12, RHOQ, RP11-598D12.2, GALNT15, BGN, ITGA10,
FTLP15, AC090283.3, VEGFA, NRXN2, DCN, KRT23, TSHB, CER1, HAS1, CYBRD1, SOBP, PDCD1, COL6A3, MMP2, HSPB2, CHST1, ZEB1, EN1, NPW, MEDAG, CFAP96, POSTN, RP11-540B6.3, DGKH, NODAL,
SUSD6, RP11-182E14.1, BCL6B, ADPRHL1, TIPE3, HIP1, HSPG2, MXRA7, APOD, TMEM119, HOXC4, ISLR2, ARL8A, CDH13, CD93, STK38L, CSF3, NBL1, KLF17, RCN3, STC1, DMKN, SSTR3, RP11-132M7.2, MMP19,
FLT1, DENND3, JCAD, MGP, SH3PXD2B, ANGPTL2, DDIT4, IGHV3-37, RPSAP52, RHOJ, GARIN5B, TNFAIP6, MCHR1, LCN1, PTPRG, SPOCD1, WDR86, FGFR2, AC073621.2, DLG4, LIMS4, ADAMTS4, MMP14, ACAN, TNC,
PHF21A, CA12, RNASE9, KDM3A, IER3, COL7A1, HLA-DRB5, RASSF8, STMN2, SMTN, STON1, NAV1, COL8A1, SNAI1, SLC13A2, SPOCK1, MSR1, GAL3ST4, DCSTAMP, CYP4F22, FAM219A, DLGAP4, KCNK2, ZNF532, ARHGEF19,
RP11-155G14.5, TFPI2, OSBPL5, LEFTY2, HAS2, ADGRF5, HTRA1, PLXND1, SNX9, TWIST1, SCP2D1, SCARF2, DAB2IP, ENO2, LHX6, NLGN4Y, ADAMTS7, KCNQ3, RHOQP2, CSGALNACT2, ITGA11, GGTLC4P, DIXDC1, RP11-168P6.2, SYN2,
STRA8, RPL31P13, HOXC10, SPRY4, FGF7, MEF2D, EMP1, SPRED3, ADM, HK2, PECAM1, PHC2, HOMER3, OSBPL1A, RASD2, TBC1D3E, ADAMTS2, MEOX1, TPM4, PSMA6P3, ABI3BP, POPDC1, SMARCD3, ENG, PDGFB,
HSPB2-C11orf52, POPDC3, TRAF3IP2, RP1-20N18.10, AMPD3, IL1A, SYDE1, PPFIA4, PMS2CL, AC011225.1, BICC1, MAML2, AFAP1L1, AKT3, RUSC2, SPRY3, MAMLD1, PTPN1, DNAJB5, CBLB, SHOX2, PCDH12, CALD1, CDH11, UBE2R2,
PTPN12, HEYL, ADGRL4, PCDHGA12, HNF1B, PDGFRA, SSC5D, SEMA5B, NUAK1, ARNT2, CARNS1, YEATS2, CXCL8, GPC4, UCN2, WSCD1, COL6A1, ANTXR1, CACNB1, ELK3, RHCG, IRAK3, NDP, SIRPA, SLC22A15,
PFKFB4, ABLIM2, PPFIBP1, CACNA1C, LMCD1, CAMSAP2, CAVIN4, PFKFB3, SYNJ2, MAPKAPK2, SLC9A5, OR6Q1, SNRPGP13, ZNF25, DEPP1, LINGO1, ZNF281, CCDC177, EYA2, THY1, SLC6A6, RGS3, FAP, SRPX2, NFASC
